Organism: Homo sapiens
Source: PTMsigDB
Category: kinase substrate sites curated by PhosphoSitePlus

Substrates and sites (9):
- KAT5 (lysine acetyltransferase 5): T106; T158
- CCND3 (cyclin D3): T283
- STMN1 (stathmin 1): S25; S38
- ISL1 (ISL LIM homeobox 1): S269
- EEF2K (eukaryotic elongation factor 2 kinase): S396; S359
- MAPT (microtubule associated protein tau): S396; S404; T217; T212
- GYS1 (glycogen synthase 1): S723; S727; T278
- HSF1 (heat shock transcription factor 1): S307; S303; S326
- SQSTM1 (sequestosome 1): T269; S272

Kinase: P38D/MAPK13
